Canavan disease
Mus musculus, Rat Genome Database disease ontology annotations

A leukodystrophy characterized by onset in early infancy, atonia of neck muscles, hypotonia, hyperextension of legs and flexion of arms, blindness, severe mental defect, megalocephaly, and death by 18 months on the average that has material basis in homozygous or compound heterozygous mutation in ASPA gene encoding aspartoacylase on chromosome 17p13.

Identifier: DOID:3613
Synonyms: ACY2 deficiency; Aminoacylase 2 Deficiency; ASPA Deficiency; Aspartoacylase Deficiency; Aspartoacylase Deficiency Disease; ASP Deficiency
Parent terms: is a autosomal recessive disease; is a leukodystrophy; is a Nervous System Heredodegenerative Disorders
Evidence codes: IAGP association of genotype and phenotype; IEP expression pattern; IGI genetic interaction; ISO sequence orthology

Genes annotated directly (5):
- Aspa (aspartoacylase): IAGP from MouseDO; ISO from OMIM; ISO from ClinVar PMID:10909858; 2 more | susceptibility, ISO PMID:8252036
- Cspg4 (chondroitin sulfate proteoglycan 4): IGI PMID:19739253
- Glud1 (glutamate dehydrogenase 1): IEP PMID:15016427
- Sod2 (superoxide dismutase 2, mitochondrial): IAGP from MouseDO
- Spata22 (spermatogenesis associated 22): ISO from ClinVar PMID:25741868
